# PMC7299312-pgen.1008601.s017.xlsx-Normal DM DE association-Unnamed 6 DMPK

Organism: Homo sapiens
Source: Enrichr library Rummagene kinases
Set type: gene sets mined from supplementary tables of open-access papers
Resource: https://rummagene.com/

Genes (77):
- SLC9B1 (solute carrier family 9 member B1)
- RANBP2 (RAN binding protein 2)
- RTL8B (retrotransposon Gag like 8B)
- EPHA3 (EPH receptor A3)
- PIK3C2A (phosphatidylinositol-4-phosphate 3-kinase catalytic subunit type 2 alpha)
- PTPDC1 (protein tyrosine phosphatase domain containing 1)
- FNDC3A (fibronectin type III domain containing 3A)
- LRRN1 (leucine rich repeat neuronal 1)
- GPR176 (G protein-coupled receptor 176)
- ARHGAP15 (Rho GTPase activating protein 15)
- ZNF117 (zinc finger protein 117)
- KRAS (KRas proto-oncogene, GTPase)
- RMDN2 (regulator of microtubule dynamics 2)
- FIGN (fidgetin, microtubule severing factor)
- PICALM (phosphatidylinositol binding clathrin assembly protein)
- TBC1D9 (TBC1 domain family member 9)
- TRIM59 (tripartite motif containing 59)
- ZNF90 (zinc finger protein 90)
- TRIM24 (tripartite motif containing 24)
- RLF (RLF zinc finger)
- CALD1 (caldesmon 1)
- SRPRB (SRP receptor subunit beta)
- OR5V1 (olfactory receptor family 5 subfamily V member 1)
- ZNF595 (zinc finger protein 595)
- FAM168A (family with sequence similarity 168 member A)
- ERP44 (endoplasmic reticulum protein 44)
- TAS2R7 (taste 2 receptor member 7)
- GZMA (granzyme A)
- ARHGAP24 (Rho GTPase activating protein 24)
- RGS5 (regulator of G protein signaling 5)
- CARMIL1 (capping protein regulator and myosin 1 linker 1)
- ATIC (5-aminoimidazole-4-carboxamide ribonucleotide formyltransferase/IMP cyclohydrolase)
- RTL8C (retrotransposon Gag like 8C)
- EP300 (EP300 lysine acetyltransferase)
- LSM3 (LSM3 homolog, U6 small nuclear RNA and mRNA degradation associated)
- LIPF (lipase F, gastric type)
- OR1C1 (olfactory receptor family 1 subfamily C member 1)
- USP8 (ubiquitin specific peptidase 8)
- FAN1 (FANCD2 and FANCI associated nuclease 1)
- BTBD3 (BTB domain containing 3)
- RTL8A (retrotransposon Gag like 8A)
- MAGED1 (MAGE family member D1)
- FOXP2 (forkhead box P2)
- TMEM171 (transmembrane protein 171)
- FCHO2 (FCH and mu domain containing endocytic adaptor 2)
- MIER1 (MIER1 transcriptional regulator)
- REPS2 (RALBP1 associated Eps domain containing 2)
- ZNF718 (zinc finger protein 718)
- PTPN4 (protein tyrosine phosphatase non-receptor type 4)
- EPM2A (EPM2A glucan phosphatase, laforin)
- SH3RF1 (SH3 domain containing ring finger 1)
- SNX14 (sorting nexin 14)
- FRAS1 (Fraser extracellular matrix complex subunit 1)
- PER3 (period circadian regulator 3)
- YTHDC1 (YTH N6-methyladenosine RNA binding protein C1)
- SEMG2 (semenogelin 2)
- MANBA (mannosidase beta)
- ZNF490 (zinc finger protein 490)
- VGLL4 (vestigial like family member 4)
- NLGN1 (neuroligin 1)
- WDR44 (WD repeat domain 44)
- NT5DC1 (5'-nucleotidase domain containing 1)
- ZNF728 (zinc finger protein 728)
- ZNF726 (zinc finger protein 726)
- HS6ST3 (heparan sulfate 6-O-sulfotransferase 3)
- ZNF732 (zinc finger protein 732)
- ZNF708 (zinc finger protein 708)
- MAP2K2 (mitogen-activated protein kinase kinase 2)
- FLT1 (fms related receptor tyrosine kinase 1)
- ZNF716 (zinc finger protein 716)
- EMSY (EMSY transcriptional repressor, BRCA2 interacting)
- IL7 (interleukin 7)
- PATJ (PATJ crumbs cell polarity complex component)
- DCBLD2 (discoidin, CUB and LCCL domain containing 2)
- SEMG1 (semenogelin 1)
- TP73 (tumor protein p73)
- C7 (complement C7)

Study: PMC7299312
